Organism: Homo sapiens
Source: Harmonizome dataset DISEASES Text-mining Gene-Disease Association Evidence Scores
Set type: disease
Association: gene-disease associations from automated text-mining of biomedical literature
Measurement: association by text-mining

Genes (202):
FOXL2, GDF9, BMP15, FMR1, FSHR, NOBOX, FOXP2, AMH, FIGLA, POF1B, GNRH1, GPR3, INHA, ADAMTS19, LHX8, DIAPH2, DACH2, TRIM61, GALT, SOHLH1, RFPL4A, H1-8, FER1L6, NANOS3, STAG3,
SOHLH2, BRSK1, DUSP29, NXF5, TGFBR3, ADAMTS16, EIF4ENIF1, TRIM40, FOXO3, NR5A1, MEIG1, XPNPEP2, SYCE1, NLRP5, TRPC6, PABPC5, ZBTB7C, SPO11, CLSTN2, SHBG, KITLG, RNF10, INHBB, MSH4, DAZL,
EIF2B3, ZFX, TOX2, CYP19A1, GTSF1, ZP3, SULT2A1, SPIN1, C1GALT1, NANOS1, NXF3, QTMAN, AR, PARD6B, PABPC4, AIRE, OSR2, ACSL6, PGRMC1, ARHGAP15, LARS2, MRPS22, UMODL1, HSD3B1, NANOS2,
AFF2, UHRF2, SHOX, FNDC1, ESR1, HS6ST2, PSMC3IP, SGMS2, DMRT1, CYP21A2, PRL, SERBP1, PSMC3, USP9X, AMER1, CPEB1, NUDT10, FST, PTEN, POLG, PCMT1, ESR2, FNDC3B, HS6ST1, FOXE1,
PCYT1A, RSPO1, HDX, NPAS4, SAMD9, COPB2, KCNC3, NR6A1, EIF2B1, NXF2, NXF2B, AMFR, IRX6, PAEP, SOX9, STRA8, BBS9, PMM2, PCM1, DLX6, RBBP8, IMMP2L, GALK1, NOG, KISS1R,
GDF3, LHCGR, IRX3, IGF1, VMP1, PHGDH, TSHB, LAMC1, IGFBP3, ALDH7A1, AGO2, RB1CC1, MAP4K4, LIN7A, CDIPT, CLDN6, STAR, MSH5, EIF2B5, HLA-DRB1, SRY, ZP2, PLEKHG5, DDX20, POMC,
NR5A2, TG, IGF2R, CITED2, SP6, ALDH1A2, DFFA, CCND2, INHBA, BMP5, CD4, PTER, PLCB1, ATM, MNX1, LRP4, PIAS1, RPS6, HSD17B4, EPHX1, GGN, CASP3, MTOR, DAZ1, HIF3A,
WNT3, ZFY, NTRK2, PDPK1, COL4A6, HDAC5, LHB, DHH, GCLM, ENO1, LIG3, YES1, DAZ2, FBLN1, MCM8, PCSK1, DLX5, NRF1, AKT2, BCKDHB, SKP2, SOX3, SHANK3, GREM1, POU5F1B,
HSP90AB1, AKT1

Set: premature ovarian failure
An ovarian disease where ovaries do not produce estrogen despite high levels of circulating gonadotropins in women under 40. (Human Disease Ontology, DOID_5426)
